Compound: lincomycin
Species: Homo sapiens
Database: DSigDB
Evidence: text mining of abstracts

Genes named with it (2):
- SUMF2 (sulfatase modifying factor 2): PMID 21682806, 24467930, 23390765, 21330413, 20852270, 23044384
- KSR1 (kinase suppressor of ras 1): PMID 20506717, 22564934, 21812718, 21356542, 22706191, 22672511
